Organism: Danio rerio
Source: Gene Ontology annotations
Aspect: molecular function
Evidence codes: IBA biological aspect of ancestor; IEA electronic annotation

Genes annotated directly (3):
- pip4p1b: enables, IEA; IBA
- pip4p2: enables, IEA; IBA
- pip4p1a: enables, IEA; IBA

GO term: phosphatidylinositol-4,5-bisphosphate 4-phosphatase activity
Catalysis of the reaction: 1-phosphatidyl-1D-myo-inositol 4,5-bisphosphate + H2O = 1-phosphatidyl-1D-myo-inositol 3-phosphate + phosphate.
Identifier: GO:0034597
Synonyms: 1-phosphatidyl-1D-myo-inositol-4,5-bisphosphate 4-phosphohydrolase activity; phosphatidyl-myo-inositol-4,5-bisphosphate 4-phosphohydrolase activity
Parent terms: is a phosphatidylinositol phosphate 4-phosphatase activity; is a phosphatidylinositol-4,5-bisphosphate phosphatase activity
